# BL1016 (INTS6)

Organism: Homo sapiens
Source: Harmonizome dataset NURSA Protein Complexes
Set type: protein complex
Association: protein-protein complex associations by identification of protein in complex recovered using IP-MS
Measurement: protein complex by immuno-precipitation followed by mass spectrometry

Genes (337):
ACTB, ACTBL2, ACTC1, ACTL6A, AKR1B1, ALDOA, ANLN, ANXA1, ANXA2, ANXA5, ARFGEF1, ARHGEF2, ARID3A, ARID3B, ASNS, B3GLCT, BAG2, BRD4, CALM2, CALU, CAPZB, CCAR1, CCAR2, CCT3, CCT4,
CCT6A, CCT8, CDC5L, CEP170, CFL1, CKAP5, CLASP1, CLASP2, CLIC1, COPZ1, CSE1L, CSRP1, DCD, DDB1, DDX17, DDX21, DDX28, DDX39A, DDX5, DDX52, DHX9, DNAH5, DNAH8, DNAJA1, DNM2,
DOCK7, DSP, EBNA1BP2, EEF1A1, EEF1A2, EEF1B2P3, EEF1D, EEF1E1, EEF1G, EEF2, EFHD2, EIF4A2, EIF4A3, ELAVL1, ENO1, ENO2, EPRS1, EXOSC4, EXOSC6, EXOSC9, FEN1, FLG2, FLNA, FLYWCH2, FTH1,
FUBP1, GAPDH, GATAD2A, GPI, GPN1, GTF2I, H1-2, H2AZ2, H2BC6, H4C15, HDAC1, HDGF, HNRNPCL1, HNRNPD, HNRNPF, HNRNPK, HNRNPM, HNRNPR, HNRNPU, HRNR, HSP90AA1, HSP90AB1, HSP90B1, HSPA1B, HSPA1L,
HSPA5, HSPA6, HSPA8, HSPA9, HSPB1, HSPD1, HSPE1, ICE1, ILF2, INIP, INTS1, INTS10, INTS11, INTS12, INTS13, INTS14, INTS15, INTS2, INTS3, INTS4, INTS5, INTS6, INTS6L, INTS7, INTS8,
INTS9, IQGAP1, IRF2BP1, IRF2BP2, IRF2BPL, JUP, KHSRP, KLC2, KPNB1, LDHA, LDHB, LMNA, LOC284009, MAD1L1, MAGED2, MAT2A, MATR3, MDH1, MKI67, MOB1A, MSH6, MTA2, MYH9, MYL12A, MYL6B,
NABP2, NACA, NDRG1, NOLC1, NONO, NPM1, NTPCR, NUCLEOLIN, NUDT5, NUMA1, P4HB, PARP1, PCBP1, PCBP2, PDCD5, PDIA3, PEBP1, PFDN2, PFKP, PFN1, PGK1, PHGDH, PKM, PLOD3, POLR2A,
POLR2B, POLR2C, POLR2E, POLR2G, POLR2H, POLR2I, POLR2J, POLR2L, PPIA, PPIB, PPP1CB, PPP1CC, PPP1R16B, PPP2CA, PPP2CB, PPP2R1A, PPP2R1B, PRDX1, PRDX2, PRDX6, PRKDC, PRPH, PSAT1, PSMB6, PSMD11,
PSMD8, PTBP1, PUF60, PUM1, PYGL, PYGM, RAB15, RAB7A, RACGAP1, RAD18, RAN, RBBP7, RBM39, RBMXL1, RCN1, RFC2, RFC4, RFC5, RIF1, RPAP2, RPL10A, RPL11, RPL13A, RPL14, RPL15,
RPL17P39, RPL18, RPL18A, RPL19, RPL21, RPL23, RPL23A, RPL27, RPL29, RPL3, RPL4, RPL6, RPL7, RPL7A, RPL8, RPLP0, RPLP1, RPLP2, RPS15A, RPS16, RPS17, RPS19, RPS2, RPS23, RPS25,
RPS27A, RPS28, RPS3, RPS4X, RPS4Y1, RPS6, RPS7, RPS8, RPS9, RUVBL2, S100A11, S100A6, S100A9, S100P, SAR1B, SARNP, SCAF11, SEC16A, SEPTIN9, SERPINB6, SET, SF3B3, SFPQ, SLC39A10, SLTM,
SMARCC2, SMC3, SNRNP200, SNRPA, SNRPD3, SNRPE, SNRPG, SNU13, SOD1, SPTAN1, SPTBN1, STIP1, STK4, STMN1, STMN2, SUB1, TACC2, TAGLN2, TALDO1, TARDBP, TBCA, TERF2, TERF2IP, TFPT, TJP1,
TKT, TOP2A, TOP2B, TOX4, TPI1, TPM1, TPM2, TPM3, TRIM28, TRIP13, TSPYL2, TUBA1A, TUBA1B, TUBA3C, TUBA3E, TUBA4A, TUBB, TUBB2A, TUBB3, TUBB4B, TXN, U2AF1, UBA1, UBA52, UBE2N,
USP7, VGLL4, VIM, WDR5, WDR82, YWHAB, YWHAE, YWHAZ, ZMYND8, ZNF592, ZNF609, ZNF687
